GOBP_CELLULAR_RESPONSE_TO_TOXIC_SUBSTANCE
Homo sapiens, MSigDB 2026.2.Hs, GO biological process

cellular response to toxic substance

Exact source: GO:0097237

Members (135):
PARK7, DHFR, RAB40B, MGST1, TXN, GSR, SESN1, PRDX3, TXNRD1, GSTM2, OPRD1, EDNRA, CLIC2, MT3, TXNRD3, BMP7, SOD2, TRPA1, SUCLG1, DUOX2, ABCG2, GPX5, FIS1, ATP7B, PINK1,
GPX3, SLC11A1, CP, GPX4, ADH5, RDH12, GSTA2, FBLN5, PTGS2, LANCL1, UBIAD1, SLC22A2, PRDX4, RDH11, APOA4, PGP, CAT, GPX1, PXDN, HAGH, PNKD, GPX6, PRXL2A, MTARC2, HBB,
LPO, PXDNL, PTGS1, TXNRD2, ESD, DHFRP1, GPX2, GSTK1, SLC39A8, CLIC1, CD36, TXNDC2, ALDH2, TST, GSTZ1, ALOX5AP, GPX8, KCNC2, CYGB, NFE2L2, ATP7A, GSTT1, LTC4S, PTPN13, CLYBL,
AQP8, CCS, PTGES, HBA2, SELENOT, SELENOS, ATOX1, GCH1, SOD3, AIFM2, ABCB6, NQO1, AUH, ADH4, PRKN, GSTO2, HBA1, ALDH3A1, SLC29A4, MB, TNF, APOM, MPO, PRDX5, ALDH1A1,
MTARC1, SELENOF, GSTA1, GPX7, MGST2, SOD1, CERS1, PRDX2, MAPDA, GSTO1, GATD1, MGST3, IPCEF1, AKR1B10, PRDX1, GSTP1, SRXN1, NXN, TP53INP1, AMBP, NOS3, EPX, EDN1, ADK, SUCLA2,
ALB, FABP1, TPO, APOE, AKR1A1, SESN2, RAB29, PRDX6, GSTM1, GSTM3
